congenital hydrocephalus 3
Mus musculus, Alliance of Genome Resources disease annotations

A congenital hydrocephalus that has material basis in homozygous mutation in the WDR81 gene on chromosome 17p13.

Identifier: DOID:0070684
Synonyms: Congenital Hydrocephalus 3, with Brain Anomalies; HYC3; HYDROCEPHALUS, NONSYNDROMIC, AUTOSOMAL RECESSIVE 3
Parent terms: is a autosomal recessive disease; is a congenital hydrocephalus
Evidence codes: IEA electronic annotation

Associated genes (1):
- Wdr81 (WD repeat domain 81): implicated via orthology, IEA based on WDR81 (Hsa)
